Organism: Homo sapiens
Source: KEA3, Cheng.KSIN library
Content: kinase-substrate interactions compiled by Cheng and colleagues

Substrates (14):
THOC1, PPP1R8, RUVBL1, CUEDC2, PTEN, GTF2I, MAPKAP1, RBM27, DDX25, HMG20B, CBL, RUVBL2, CSRP3, MYEF2

Kinase: FRK (fyn related Src family tyrosine kinase)
